Organism: Bos taurus
Source: Gene Ontology annotations
Aspect: cellular component
Evidence codes: IBA biological aspect of ancestor; IEA electronic annotation; ISS sequence or structural similarity

Genes annotated directly (7):
- CDH1 (cadherin 1): is active in, IBA | located in, IEA; ISS
- CDH5 (cadherin 5): is active in, IBA | located in, IEA; ISS
- CXADR (CXADR Ig-like cell adhesion molecule): located in, ISS; IEA
- EHD4 (EH domain containing 4): is active in, IEA
- NECTIN4 (nectin cell adhesion molecule 4): located in, IEA | is active in, IBA
- PTPRM (protein tyrosine phosphatase receptor type M): located in, ISS; IEA
- SMAD7 (SMAD family member 7): colocalizes with, IEA

Genes annotated directly: located in, IEA (60):
- NEXN (nexilin F-actin binding protein)
- TLN1 (talin 1)
- FRMD5 (FERM domain containing 5)
- PALS1 (protein associated with LIN7 1, MAGUK p55 family member)
- ALOX15B (arachidonate 15-lipoxygenase type B)
- VEZT
- EPB41L4A (erythrocyte membrane protein band 4.1 like 4A)
- TMEM204 (transmembrane protein 204)
- RND1 (Rho family GTPase 1)
- PLEKHA7 (pleckstrin homology domain containing A7)
- ARVCF (ARVCF delta catenin family member)
- DLL1 (delta like canonical Notch ligand 1)
- CRB1 (crumbs cell polarity complex component 1)
- BMPR2 (bone morphogenetic protein receptor type 2)
- DSC2 (desmocollin 2)
- DSP (desmoplakin)
- FRMD4B (FERM domain containing 4B)
- PLPP3 (phospholipid phosphatase 3)
- MPP7 (MAGUK p55 scaffold protein 7)
- AHI1 (Abelson helper integration site 1)
- CCDC85B (coiled-coil domain containing 85B)
- MPP3 (MAGUK p55 scaffold protein 3)
- CCDC85C (coiled-coil domain containing 85C)
- NF2 (NF2, moesin-ezrin-radixin like (MERLIN) tumor suppressor)
- PDZD11 (PDZ domain containing 11)
- NPHP1 (nephrocystin 1)
- TMEM47 (transmembrane protein 47)
- VCL (vinculin)
- KLHL24 (kelch like family member 24)
- TNK2 (tyrosine kinase non receptor 2)
- NIBAN2 (niban apoptosis regulator 2)
- DLG5 (discs large MAGUK scaffold protein 5)
- EPB41L5 (erythrocyte membrane protein band 4.1 like 5)
- MPP4 (MAGUK p55 scaffold protein 4)
- KIFC3 (kinesin family member C3)
- ZYX (zyxin)
- JAG1 (jagged canonical Notch ligand 1)
- PTPN3 (protein tyrosine phosphatase non-receptor type 3)
- EFNA5 (ephrin A5)
- AFDN
- TMIGD1 (transmembrane and immunoglobulin domain containing 1)
- NECTIN3 (nectin cell adhesion molecule 3)
- CTNND1 (catenin delta 1)
- FLOT1 (flotillin 1)
- PPP1CA (protein phosphatase 1 catalytic subunit alpha)
- NOTCH1 (notch receptor 1)
- ACTB (actin beta)
- EPB41L4B (erythrocyte membrane protein band 4.1 like 4B)
- SH3BP1 (SH3 domain binding protein 1)
- SSX2IP (SSX family member 2 interacting protein)
- FRS2 (fibroblast growth factor receptor substrate 2)
- ADAM10 (ADAM metallopeptidase domain 10)
- CCDC85A (coiled-coil domain containing 85A)
- NECTIN1 (nectin cell adhesion molecule 1)
- TBCD (tubulin folding cofactor D)
- NDRG1 (N-myc downstream regulated 1)
- CNOT12 (CCR4-NOT transcription complex subunit 12)
- WNK3 (WNK lysine deficient protein kinase 3)
- PRX (periaxin)
- TSPAN33 (tetraspanin 33)

Genes annotated directly: is active in, IBA | located in, IEA (8):
AJAP1, CTNNA3, PARD3, JCAD, CTNNA1, FRMD4A, FAT2, SCRIB

Genes annotated directly: is active in, IBA (34):
- FAT3 (FAT atypical cadherin 3)
- PDLIM7 (PDZ and LIM domain 7)
- LRRC7 (leucine rich repeat containing 7)
- CDH12 (cadherin 12)
- CDH6 (cadherin 6)
- EZR (ezrin)
- DSC1 (desmocollin 1)
- CELSR1 (cadherin EGF LAG seven-pass G-type receptor 1)
- ERBIN (erbb2 interacting protein)
- PDLIM1 (PDZ and LIM domain 1)
- CDH3 (cadherin 3)
- CDH10 (cadherin 10)
- PKP1 (plakophilin 1)
- PDLIM3 (PDZ and LIM domain 3)
- SHROOM2 (shroom family member 2)
- AJUBA (ajuba LIM protein)
- LDB3 (LIM domain binding 3)
- CELSR3 (cadherin EGF LAG seven-pass G-type receptor 3)
- PDLIM2 (PDZ and LIM domain 2)
- PKP4 (plakophilin 4)
- FAT4 (FAT atypical cadherin 4)
- CDH4 (cadherin 4)
- PDLIM4 (PDZ and LIM domain 4)
- CDH7 (cadherin 7)
- CDH15 (cadherin 15)
- CDHR1 (cadherin related family member 1)
- WTIP (WT1 interacting protein)
- RDX (radixin)
- MSN (moesin)
- CDH20 (cadherin 20)
- CDH24 (cadherin 24)
- CDH23 (cadherin related 23)
- CDH13 (cadherin 13)
- CDH18 (cadherin 18)

Genes annotated directly: is active in, IBA | located in, ISS; IEA (5):
- PKP3 (plakophilin 3)
- CTNNB1 (catenin beta 1)
- LIMD1 (LIM domain containing 1)
- CDH2 (cadherin 2)
- JUP

Further genes annotated to more specific terms (5):
ACTN1, LIN7B, NECTIN2, LIN7A, LIN7C

GO term: adherens junction
A cell-cell junction composed of the epithelial cadherin-catenin complex. The epithelial cadherins, or E-cadherins, of each interacting cell extend through the plasma membrane into the extracellular space and bind to each other. The E-cadherins bind to catenins on the cytoplasmic side of the membrane, where the E-cadherin-catenin complex binds to cytoskeletal components and regulatory and signaling molecules.
Identifier: GO:0005912
Synonyms: cell-cell adherens junction
Parent terms: is a cell-cell junction
Child terms with annotated genes: zonula adherens (4); MPP7-DLG1-LIN7 complex (3)
